# auxotrophy (glutamate(1-))

Organism: Saccharomyces cerevisiae S288C
Source: Saccharomyces Genome Database phenotype annotations

Genes whose perturbation gives this phenotype (5):
- RTG3 (Rtg3p): null, classical genetics PMID:16423076
- RTG1 (Rtg1p): null, classical genetics PMID:16423076
- RTG2 (Rtg2p): null, classical genetics PMID:28472157; reduction of function, classical genetics PMID:28472157
- ISA2 (Isa2p): null, classical genetics PMID:10805735
- ISA1 (Fe-binding Fe/S cluster assembly protein ISA1): null, classical genetics PMID:10805735

Parent terms: is a auxotrophy
